Organism: Mus musculus
Source: CellMarker 2.0
Tissue: Aorta
Condition: normal

Marker genes (4):
- Klra8 (killer cell lectin-like receptor, subfamily A, member 8): single-cell sequencing (PMID 29545365)
- Klrb1c (killer cell lectin-like receptor subfamily B member 1C): single-cell sequencing (PMID 29545365)
- Ncr1 (natural cytotoxicity triggering receptor 1): single-cell sequencing (PMID 29545365)
- Klrc1 (killer cell lectin-like receptor subfamily C, member 1): single-cell sequencing (PMID 29545365)

Cell type: Natural killer cell, Aorta
Cell Ontology: CL:0000623
Papers: Single-Cell RNA-Seq Reveals the Transcriptional Landscape and Heterogeneity of Aortic Macrophages in Murine Atherosclerosis. Circulation research 2018 (PMID 29545365)
